Organism: Mus musculus
Source: miEAA, GO Annotations mature

microRNAs (2):
mmu-miR-22-3p, mmu-miR-34a-5p

microRNA set: positive regulation of smooth muscle cell differentiation (GO:0051152)
